Organism: Rattus norvegicus
Source: Gene Ontology annotations
Aspect: biological process
Evidence codes: ISO sequence orthology

Genes annotated directly (1):
- Disp1 (dispatched RND transporter family member 1): acts upstream of or within, ISO

GO term: patched ligand maturation
The posttranslational modification of members of the Hedgehog family of signaling proteins in order for Hedgehog to exert its biological activity. These modifications include cleavage of its signal sequence, autocatalytic protein cleavage and the attachment of sterol groups.
Identifier: GO:0007225
Synonyms: hh protein processing
Parent terms: is a peptide hormone processing
